GO term: structural constituent of postsynapse
Species: Mus musculus
Database: Gene Ontology annotations
Description: The action of a molecule that contributes to the structural integrity of a postsynapse.
Identifier: GO:0099186
Parent terms: is a structural constituent of synapse
Child terms with annotated genes: structural constituent of postsynaptic specialization (15); structural constituent of postsynaptic actin cytoskeleton (8); structural constituent of postsynaptic intermediate filament cytoskeleton (3)
Aspect: molecular function
Evidence codes: IDA direct assay; IEA electronic annotation; IMP mutant phenotype; ISO sequence orthology

Genes annotated directly (5):
- Actn1 (actinin, alpha 1): enables, IEA; ISO
- Homer1 (homer scaffolding protein 1): enables, ISO
- Septin7 (septin 7): enables, ISO
- Sptbn2 (spectrin beta, non-erythrocytic 2): enables, IDA (occurs in glutamatergic synapse; occurs in hippocampal formation) PMID:28576936; IMP (occurs in glutamatergic synapse; occurs in hippocampal formation) PMID:28576936
- Dnm3 (dynamin 3): enables, ISO

Further genes annotated to more specific terms (26):
- Tanc2 (tetratricopeptide repeat, ankyrin repeat and coiled-coil containing 2)
- Dlg4 (discs large MAGUK scaffold protein 4)
- Dlg2 (discs large MAGUK scaffold protein 2)
- Dlg1 (discs large MAGUK scaffold protein 1)
- Ctnnd2 (catenin delta 2)
- Rapsn (receptor-associated protein of the synapse)
- Dbnl (drebrin-like)
- Shank3 (SH3 and multiple ankyrin repeat domains 3)
- Actbl2 (actin, beta-like 2)
- Shank1 (SH3 and multiple ankyrin repeat domains 1)
- Camk2b (calcium/calmodulin-dependent protein kinase II, beta)
- Nefh (neurofilament, heavy polypeptide)
- Actg1 (actin, gamma, cytoplasmic 1)
- Git1 (GIT ArfGAP 1)
- Dlgap1 (DLG associated protein 1)
- Magi2 (membrane associated guanylate kinase, WW and PDZ domain containing 2)
- Ppfia2 (protein tyrosine phosphatase, receptor type, f polypeptide (PTPRF), interacting protein (liprin), alpha 2)
- Actn2 (actinin alpha 2)
- Mpp2 (membrane protein, palmitoylated 2 (MAGUK p55 subfamily member 2))
- Actn4 (actinin alpha 4)
- Actb (actin, beta)
- Nefl (neurofilament, light polypeptide)
- Dlg3 (discs large MAGUK scaffold protein 3)
- Acte1 (actin, epsilon 1)
- Ina (internexin neuronal intermediate filament protein, alpha)
- Shank2 (SH3 and multiple ankyrin repeat domains 2)
